# heart valve interstitial cell

Organism: Danio rerio
Source: ZFIN single-gene phenotypes, by affected structure or process
Aspect: zebrafish anatomy

Cells that secrete the extracellular matrix of the heart valve.

Genes whose perturbation gives this phenotype (1):
- nfatc1 (nuclear factor of activated T cells 1): (decreased distribution) nfatc1<bns276/bns276>; bns321Tg; nkuasrfp1aTg; ubs3Tg ZDB-PUB-200221-32; (cell proliferation involved in heart valve development decreased occurrence) nfatc1<bns276/bns276>; is4Tg ZDB-PUB-200221-32

Identifier: ZFA:0009403
Parent terms: is a heart valve cell
